Relations of Homo sapiens PLIN5 in curated interaction databases, through Pathway Commons

PLIN5 interacts with ABHD5 (IntAct) [PMID 32296183]; CFLAR (IntAct/BioGRID) [PMID 26186194, 28514442, 33961781]; ENC1 (IntAct/BioGRID) [PMID 28514442, 33961781]; HTR3C (BioGRID) [PMID 33961781]; INPPL1 (IntAct/BioGRID) [PMID 26186194, 28514442, 33961781]; LIPE (BioGRID) [PMID 19717842]; METAP2 (IntAct/BioGRID) [PMID 26186194, 28514442, 33961781]; SAPCD2 (IntAct/BioGRID) [PMID 26186194, 28514442, 33961781].